# Hematopoietic stem cell, Breast

Organism: Homo sapiens
Source: CellMarker 2.0
Tissue: Breast
Condition: normal

Marker genes (3):
- CD34 (CD34 molecule): experiment (PMID 22940915)
- KIT (KIT proto-oncogene, receptor tyrosine kinase): reported as CD117; experiment (PMID 22940915)
- PROM1 (prominin 1): reported as CD133; experiment (PMID 22940915)

Cell Ontology: CL:0000037
Papers: Exploring the stem cell and non-stem cell constituents of human breast milk. Cytotechnology 2012 (PMID 22940915)
